# terminal tracheal cell

Organism: Drosophila melanogaster
Source: FlyBase phenotype annotations (phenotypic class, or the anatomical structure affected)

Tracheal tip cell that does not fuse with other trachea, but instead develops into a tracheolar cell - forming secondary trachea and tracheoles. These cells form intracellular seamless tubes that branch extensively.

Genes whose perturbation gives this phenotype (95):
- 2L1629: 2L1629<2L1629> (somatic clone) PMID:17603107
- 2L1923: 2L1923<2L1923> (somatic clone) PMID:17603107
- 2L2084: 2L2084<2L2084> (somatic clone) PMID:17603107
- 2L2218: 2L2218<2L2218> (somatic clone) PMID:17603107
- 2L2806: 2L2806<2L2806> (somatic clone) PMID:17603107
- 2L2853: 2L2853<2L2853> (somatic clone) PMID:17603107
- 2L2944: 2L2944<2L2944> (somatic clone) PMID:17603107
- 2L3047: 2L3047<2L3047> (somatic clone) PMID:17603107
- 2L3120: 2L3120<2L3120> (somatic clone) PMID:17603107
- 2L3193: 2L3193<2L3193> (somatic clone) PMID:17603107
- 2L3244: 2L3244<2L3244> (somatic clone) PMID:17603107
- 2L3393: 2L3393<2L3393> (somatic clone) PMID:17603107
- 2L3807: 2L3807<2L3807> (somatic clone) PMID:17603107
- 2L4105: 2L4105<2L4105> (somatic clone) PMID:17603107
- 2L4117: 2L4117<2L4117> (somatic clone) PMID:17603107
- 2L4155: 2L4155<2L4155> (somatic clone) PMID:17603107
- 2L4515: 2L4515<2L4515> (somatic clone) PMID:17603107
- aop (anterior open): aop<O199> (increased number) PMID:23444354
- aPKC (atypical protein kinase C): aPKC<psu69> (somatic clone) PMID:21750259; aPKC<k06403> (somatic clone) PMID:21750259
- appaloosa: appaloosa<771> PMID:21750678
- Archease (archease): Archease<dsj-169> PMID:21750678; Archease<dsj-169> (larval stage, somatic clone) PMID:36111596
- asthmatic (asthmatic): asthmatic<1530> (somatic clone, third instar larval stage) PMID:30735663; asthmatic<1530> PMID:21750678
- baz (bazooka): baz<EH171> (somatic clone) PMID:21750259; baz<FA50> (somatic clone) PMID:21750259
- black-hole: black-hole<538> PMID:21750678
- bor (belphegor): bor<1520> PMID:21750678; bor<PC213> PMID:21750678; bor<1520> (somatic clone, third instar larval stage) PMID:30735663
- bs (blistered): bs<03267> (embryonic stage) PMID:33112231
- btl (breathless): btl<1684> PMID:21750678; btl<724> PMID:21750678; btl<1187> PMID:21750678; 12 more
- bulgy: bulgy<636> PMID:21750678
- carbuncle: carbuncle<804> PMID:21750678
- CCT3 (Chaperonin containing TCP1 subunit 3): CCT3<512> PMID:21750678
- Cdc42 (Cell division cycle 42): Cdc42<4> (somatic clone) PMID:21750259
- Cds (CDP-diacylglycerol synthase): Cds<1375> PMID:21750678; Cds<613> PMID:21750678; Cds<1508> PMID:21750678; 1 more
- creeper: creeper<153> PMID:21750678
- curlicue (curlicue): curlicue<1629> PMID:21750678
- cystic-lumens: cystic-lumens<1243> PMID:21750678
- dark-matter: dark-matter<1417> PMID:21750678
- Dhc64C (Dynein heavy chain 64C): Dhc64C<4-19> (somatic clone) PMID:22407366
- Dlic (Dynein light intermediate chain): Dlic<1> (somatic clone) PMID:22407366
- Dsor1 (Downstream of raf1): Dsor1<E222K> (ectopic, larval stage) PMID:36706752; Dsor1<F72S> (ectopic, larval stage) PMID:36706752
- E2f1 (E2F transcription factor 1): E2f1<rM729> (somatic clone, third instar larval stage) PMID:30735663
- flz (filzig): flz<Δ4.64> (somatic clone) PMID:29309404; flz<MI04680> (somatic clone) PMID:29309404
- GckIII (Germinal centre kinase III): GckIII<wheezy-770> PMID:21750678; GckIII<wheezy-770> (third instar larval stage) PMID:23763949
- Hakai (hakai): Hakai<1> (germline clone) PMID:19682089
- Hph (HIF prolyl hydroxylase): Hph<784> PMID:21750678
- ich (ichor): ich<206> PMID:21750678; ich<543> (somatic clone, third instar larval stage) PMID:29309404; ich<206> (somatic clone, third instar larval stage) PMID:29309404
- IKKepsilon (I-kappaB kinase epsilon): IKKε<5> PMID:16887350
- InR (Insulin-like receptor): InR<574> PMID:21750678; InR<574> (somatic clone, third instar larval stage) PMID:30735663
- ivy: ivy<1781> PMID:21750678
- kkv (krotzkopf verkehrt): kkv<483> PMID:21750678; kkv<404> (somatic clone, third instar larval stage) PMID:29309404; kkv<483> (somatic clone, third instar larval stage) PMID:29309404; 4 more
- knk (knickkopf): knk<1348> PMID:21750678; knk<1359> PMID:21750678
- liquid-filled: liquid-filled<725> PMID:21750678
- littoral: littoral<762> PMID:21750678
- Membrin (membrin): Membrin<1524> PMID:21750678
- mir-14 (mir-14 stem loop): mir-14<Δ1> (third instar larval stage) PMID:24931604
- missing-parts (missing parts): missing-parts<AG33> PMID:21750678
- Mtp (Microsomal triacylglycerol transfer protein): Mtp<2L4501> (somatic clone) PMID:23132924; Mtp<2L4501> (somatic clone) PMID:17603107; Mtp<2L3637> (somatic clone) PMID:23132924; 1 more
- mys (myospheroid): mys<11> (somatic clone) PMID:16720877; mys<M2> (somatic clone) PMID:16720877; mys<G4> (somatic clone) PMID:16720877
- Nsf2 (N-ethylmaleimide-sensitive factor 2): Nsf2<lotus-312> PMID:21750678; Nsf2<lotus-O48> (third instar larval stage) PMID:23763949; Nsf2<lotus-312> (third instar larval stage) PMID:23763949; 1 more
- paltry: paltry<1803> PMID:21750678; paltry<1181> PMID:21750678
- panting: panting<1318> PMID:21750678; panting<1584> PMID:21750678
- par-6 (par-6): par-6<15N> (somatic clone) PMID:21750259; par-6<29VV> (somatic clone) PMID:21750259; par-6<Δ226> (somatic clone) PMID:21750259
- piddling: piddling<1002> PMID:21750678; piddling<1834> PMID:21750678
- pnt (pointed): pnt<198> PMID:21750678; pnt<1313> PMID:21750678
- pyd (polychaetoid): pyd<EY04259> PMID:16782014; pyd<C5> PMID:16782014; pyd<KG00264> PMID:16782014; 4 more
- Rab5 (Rab5): Rab5<2> (somatic clone) PMID:25065756
- Rbcn-3A (Rabconnectin-3A): Rbcn-3A<11L> (somatic clone, third instar larval stage) PMID:26428009; Rbcn-3A<FU25> (somatic clone, third instar larval stage) PMID:26428009
- Rbcn-3B (Rabconnectin-3B): Rbcn-3B<FK39> (somatic clone, third instar larval stage) PMID:26428009
- Rbsn-5 (Rabenosyn-5): Rbsn-5<40-3> (somatic clone) PMID:25065756
- Rca1 (Regulator of cyclin A1): Rca1<G012> (embryonic stage) PMID:33112231
- rhea (rhea): rhea<15-39> PMID:21750678; rhea<6-66> (somatic clone) PMID:16720877; rhea<14-69> PMID:21750678; 6 more
- Sac1 (Sac1 phosphatase): Sac1<1490> PMID:21750678; Sac1<1757> PMID:21750678; Sac1<1472> PMID:21750678
- scrub: scrub<659> PMID:21750678
- Sdc (Syndecan): Sdc<2639> (third instar larval stage) PMID:21836636
- shi (shibire): shi<unspecified> (somatic clone) PMID:25065756
- short-round: short-round<1695> PMID:21750678; short-round<1103> PMID:21750678
- shot (short stop): shot<k03405> (embryonic stage) PMID:33112231; shot<ΔEGC> (embryonic stage) PMID:33112231; shot<3> (embryonic stage) PMID:33112231
- small-potatoes: small-potatoes<1166> PMID:21750678; small-potatoes<1113> PMID:21750678; small-potatoes<1694> PMID:21750678
- spikes (spikes): spikes<735> PMID:21750678
- stumps (stumps): stumps<unspecified> (somatic clone) PMID:16760977
- sty (sprouty): sty<Δ5> (increased number) PMID:16481357
- Syx7 (Syntaxin 7): Syx7<brd1615> PMID:21750678; Syx7<avl-3> (somatic clone) PMID:25065756; Syx7<brd1615> (somatic clone) PMID:25065756; 1 more
- Tango1 (Transport and Golgi organization 1): Tango1<2L3443> (somatic clone) PMID:29138315; Tango1<2L3443> (somatic clone) PMID:17603107
- tiny-tubes: tiny-tubes<1309> PMID:21750678; tiny-tubes<630> PMID:21750678
- topiary: topiary<1019> PMID:21750678; topiary<700> PMID:21750678
- truncated: truncated<1659> PMID:21750678; truncated<533> PMID:21750678
- Tsc1 (Tsc1): Tsc1<unspecified> (larval stage) PMID:36111596; Tsc1<1149> PMID:21750678
- TSG101 (Tumor susceptibility gene 101): TSG101<942> PMID:21750678; TSG101<1139> PMID:21750678
- Vha13 (Vacuolar H[+] ATPase 13kD subunit): Vha13<cnj-356> PMID:21750678; Vha13<cnj-356> (somatic clone, third instar larval stage) PMID:25977367
- Vha26 (Vacuolar H[+]-ATPase 26kD subunit): Vha26<okg-696> PMID:21750678; Vha26<okg-696> (somatic clone, third instar larval stage) PMID:25977367
- Vps45 (Vacuolar protein sorting 45): Vps45<unspecified> (somatic clone) PMID:25065756
- wavy-lumens (wavy lumens): wavy-lumens<894> PMID:21750678
- wkd (whacked): wkd<MB04624> PMID:22407366; wkd<PC24> PMID:21750678; wkd<220> PMID:21750678; 1 more
- wobbly-lumens (wobbly lumens): wobbly-lumens<BG13> PMID:21750678
- wts (warts): wts<1483> PMID:21750678; wts<878> PMID:21750678; wts<1489> PMID:21750678; 1 more
- Zif (Zinc-finger protein): Zif<1L15> (somatic clone, third instar larval stage) PMID:30735663; Zif<1106> (somatic clone, third instar larval stage) PMID:30735663; Zif<742> PMID:21750678; 1 more

Identifier: FBbt:00005053
Parent terms: is a developing embryonic structure; is a tracheal tip cell; part of secondary branch/tracheole primordium
